Disease: neurodevelopmental disorder with behavioral, ear, and skeletal abnormalities
Species: Drosophila melanogaster
Database: Alliance of Genome Resources disease annotations
Description: An autosomal dominant intellectual developmental disorder characterized by behavioral phenotypes and a variable set of malformations, including brain anomalies, clubfeet, skeletal abnormalities, and facial dysmorphism that has material basis in heterozygous mutation in the FEM1B gene on chromosome 15q23.
Identifier: DOID:0070809
Synonyms: NEDBES
Parent terms: is a autosomal dominant intellectual developmental disorder; is a Musculoskeletal Abnormalities
Evidence codes: IEA electronic annotation

Associated genes (1):
- Fem-1 (Fem-1): implicated via orthology, IEA based on FEM1B (Hsa)
